Organism: Saccharomyces cerevisiae S288C
Source: Gene Ontology annotations
Aspect: biological process
Evidence codes: IBA biological aspect of ancestor

Genes annotated directly (1):
- JIP4 (Jip4p): involved in, IBA

Further genes annotated to more specific terms (4):
NAM8 MER1 PRP22 RPL30

GO term: regulation of mRNA splicing, via spliceosome
Any process that modulates the frequency, rate or extent of mRNA splicing via a spliceosomal mechanism.
Identifier: GO:0048024
Synonyms: regulation of nuclear mRNA splicing, via spliceosome
Parent terms: is a regulation of RNA splicing; is a regulation of mRNA processing
Regulates: regulates mRNA splicing, via spliceosome
Child terms with annotated genes: negative regulation of mRNA splicing, via spliceosome (2); positive regulation of mRNA splicing, via spliceosome (2); regulation of mRNA cis splicing, via spliceosome (1)
